Disease: tic disorder
Species: Homo sapiens
Database: Rat Genome Database disease ontology annotations
Description: A specific developmental disorder that is characterized by the persistent presence of involuntary brief movements or sounds occurring intermittently and unpredictably out of a background of normal motor activity.
Identifier: DOID:2769
Synonyms: childhood tic disorder; childhood tic disorders; Motor Tic Disorder; Motor Tic Disorders; PHONIC TICS; Post Traumatic Tic Disorder
Parent terms: is a specific developmental disorder; is a movement disease; is a Neurodevelopmental Disorders
Child terms with annotated genes: Gilles de la Tourette syndrome (14)
Evidence codes: EXP inferred from experiment; IAGP association of genotype and phenotype

Genes annotated directly (9):
- ALK (ALK receptor tyrosine kinase): IAGP from ClinVar PMID:25741868
- CAMK2A (calcium/calmodulin dependent protein kinase II alpha): IAGP from ClinVar
- DRD4 (dopamine receptor D4): EXP from CTD PMID:20731709
- RAI1 (retinoic acid induced 1): IAGP from ClinVar PMID:25741868
- SLC6A3 (solute carrier family 6 member 3): EXP from CTD PMID:19120712
- SPAST (spastin): IAGP from ClinVar PMID:11039577
- SPRED1 (sprouty related EVH1 domain containing 1): IAGP from ClinVar PMID:19920235
- TCF4 (transcription factor 4): IAGP from ClinVar PMID:24126932
- TRIO (trio Rho guanine nucleotide exchange factor): IAGP from ClinVar

Further genes annotated to more specific terms (12):
- BAIAP2 (BAR/IMD domain containing adaptor protein 2)
- CELSR3 (cadherin EGF LAG seven-pass G-type receptor 3)
- DRD2 (dopamine receptor D2)
- DRD3 (dopamine receptor D3)
- HCN4 (hyperpolarization activated cyclic nucleotide gated potassium channel 4)
- HDC (histidine decarboxylase)
- MECP2 (methyl-CpG binding protein 2)
- MET (MET proto-oncogene, receptor tyrosine kinase)
- NLGN4X (neuroligin 4 X-linked)
- SLITRK1 (SLIT and NTRK like family member 1)
- SOX5 (SRY-box transcription factor 5)
- TDO2 (tryptophan 2,3-dioxygenase)
